MCIDAS (Homo sapiens): relations recorded in curated interaction databases

MCIDAS interacts with BYSL (IntAct/BioGRID) [PMID 32296183]; GMNN (IntAct/BioGRID) [PMID 21543332, 28514442, 33961781]; TCEANC (IntAct/BioGRID) [PMID 32296183]; TFDP1 (IntAct/BioGRID) [PMID 27705803]; TFDP2 (BioGRID) [PMID 33961781]; ZBTB24 (IntAct/BioGRID) [PMID 32296183].
MCIDAS is in a complex with CDT1 (CORUM) [PMID 24064211]; GMNN (IntAct/CORUM) [PMID 14681455, 21543332, 24064211, 29243212].